Organism: Homo sapiens
Source: miEAA, miRTarBase mature

microRNAs (84):
- hsa-miR-8485
- hsa-miR-6720-3p
- hsa-miR-578
- hsa-miR-6780a-5p
- hsa-miR-30c-1-3p
- hsa-miR-4677-5p
- hsa-miR-3122
- hsa-miR-6739-3p
- hsa-miR-6834-5p
- hsa-miR-6874-5p
- hsa-miR-6781-5p
- hsa-miR-376c-5p
- hsa-miR-6785-5p
- hsa-miR-6499-5p
- hsa-miR-6787-5p
- hsa-miR-9-5p
- hsa-miR-6513-5p
- hsa-miR-487b-5p
- hsa-miR-6768-5p
- hsa-miR-30c-2-3p
- hsa-miR-5571-5p
- hsa-miR-124-5p
- hsa-miR-7156-5p
- hsa-miR-6133
- hsa-miR-3913-5p
- hsa-miR-6883-5p
- hsa-miR-20b-3p
- hsa-miR-376b-5p
- hsa-miR-3918
- hsa-miR-4767
- hsa-miR-6788-5p
- hsa-miR-6862-5p
- hsa-miR-377-5p
- hsa-miR-1908-5p
- hsa-miR-4635
- hsa-miR-6779-5p
- hsa-miR-6129
- hsa-miR-887-5p
- hsa-miR-3689a-3p
- hsa-miR-663a
- hsa-miR-6734-5p
- hsa-miR-4795-3p
- hsa-miR-4510
- hsa-miR-5690
- hsa-miR-4273
- hsa-miR-8056
- hsa-miR-6089
- hsa-miR-526b-5p
- hsa-miR-3126-5p
- hsa-miR-513b-5p
- hsa-miR-6130
- hsa-miR-3691-5p
- hsa-miR-30b-3p
- hsa-miR-4657
- hsa-miR-22-5p
- hsa-miR-383-3p
- hsa-miR-7845-5p
- hsa-miR-3178
- hsa-miR-4491
- hsa-miR-1226-5p
- hsa-miR-4728-5p
- hsa-miR-6127
- hsa-miR-450a-1-3p
- hsa-miR-4253
- hsa-miR-6875-5p
- hsa-miR-5588-3p
- hsa-miR-203a-3p
- hsa-miR-4284
- hsa-miR-2114-5p
- hsa-miR-24-3p
- hsa-miR-7106-5p
- hsa-miR-6081
- hsa-miR-4752
- hsa-miR-2116-5p
- hsa-miR-487a-5p
- hsa-miR-4719
- hsa-miR-6799-5p
- hsa-miR-3689b-3p
- hsa-miR-3689c
- hsa-miR-6086
- hsa-miR-149-3p
- hsa-miR-1203
- hsa-miR-7977
- hsa-miR-1273h-5p

microRNA set: CDH7
